PMC9301135-DataSheet1.xlsx-down Genes After TF pertrubatio-Unnamed 5
Homo sapiens, Enrichr library Rummagene signatures

Study: PMC9301135
Set type: gene sets mined from supplementary tables of open-access papers
Resource: https://rummagene.com/

Labelled down (303):
SRSF9, AIF1, SLC30A1, CASP5, SEL1L, NIPA2, SERINC2, BAD, PPP2R5D, MNX1, NCEH1, DEPDC7, TGM3, QPCT, RAB20, SAMD4B, BCL2L12, COMMD8, P2RY10, ACTR3B, R3HCC1L, PSG6, ACTN1, NCKAP5, TMCC2,
ADAD1, BACH2, AKR1C4, PSG4, TGFB1I1, STT3B, P2RY1, MEST, TLCD3B, SCRN2, TACC3, MEI4, NPY, P2RX5, PTGES3L-AARSD1, CCL2, CELF3, ANKRD35, AKT1S1, TOR2A, GAS2L1, NMT2, GSDME, GSTA1, HSD3B1,
LIFR, GNAT1, GRAP2, PGLYRP1, MAP2K6, IFNG, TENT5C, PLPP7, NCK2, ATF6B, HUNK, ARRDC3, UMOD, UCHL1, S100A4, TRDMT1, APEX2, MAX, TMED9, TCEAL9, GAL3ST2, HSPA8, TUBB3, SLC6A3, POLR1G,
ARL10, GRHL1, CLK1, GPX2, TSPAN13, CCL5, AKR1C2, TSPAN2, ID3, IQCF5, KCNQ3, ARID4B, GBP1, STXBP2, CASP1, NEB, CD28, ASAP2, PKM, MCUB, CNN2, COLEC11, S100A9, CASP4, PSG7,
ALDH1A1, TLR8, GBP3, F10, ISG20, DUSP10, TUBB1, GABARAPL3, ACTA1, LTB4R, SSX2IP, PSG3, XDH, TBCE, CDC123, ENDOD1, IRAK2, CARNS1, HNRNPD, CXCL10, AKAP5, WDR25, CDH1, PSG8, ST7L,
TRIM40, CRK, DYRK1A, CXCL2, DNAH11, TPO, FTL, GSTA3, GBP2, APBB1IP, NPAS4, MTSS2, SRMS, NAAA, GDA, PSG1, CXCL3, SLPI, DOK5, AGTPBP1, SLAMF1, MTCL1, SEPSECS, LAMP5, CPA2,
BLTP3B, FAM163A, CDA, PCGF5, JMJD8, RASGRP2, GPN3, KCNH1, VSTM5, SARDH, KCNH3, F13A1, CLEC12B, GHDC, BMP2, CDC42EP2, MRTFA, ELAVL2, PHF6, SPA17, YWHAE, TMEM131, CCND2, MZT2B, GARIN3,
NLRP6, CEACAM6, CXCL1, GSTA5, TGFBI, SOCS3, STIMATE, SHTN1, PXDC1, BARD1, STARD3, MZT2A, HLA-DMB, SPHK1, RYR3, ANKRD34B, TSPAN32, CWC15, IGF2BP3, ERO1B, HPR, ADAMTSL1, MSR1, TRIM69, HDC,
ZBTB35, DNAJB2, PCDHB16, CEACAM7, MET, P2RY12, TMEM263, LCN2, EPOR, PSME1, RHBDL2, EYA2, PRSS21, SYCP2, BIRC2, DCUN1D5, TFR2, CD5L, IFIT1B, SEC16A, ARID1A, AKR1C3, TFEC, MLLT6, LRSAM1,
NLRP4, NANP, SLU7, CAMSAP3, SNCA, C1R, HSD3B2, UBE2O, CLMP, AKR1C1, RAB30, SIRT3, ITGA7, MYL9, TYW5, LECT2, PRRT4, ACOD1, DUSP14, NKG7, GTPBP8, TNFSF14, ALOX12, GPR34, TOP3A,
HJV, IFIT2, MRTO4, WDR91, GATM, IL6, HP, HBE1, GNA13, IFIT3, PLP1, PSG9, CYP2B6, CEACAM5, AARSD1, BBOX1, KLK7, IFIT1, PLA2G10, GSTA2, GABARAPL1, SECISBP2L, LYPD1, CXXC1, SH3BGRL2,
BCAS1, NT5C3B, SYT16, ANXA3, ITPRID2, NR2E1, NDUFB5, GAD1, HPS3, NACC2, MMP19, SACK1G, NXF3, PRMT8, RASL10A, ARF4, RNF167, SPTA1, CAPN2, UBXN1, ADGRG3, KCNF1, FHL2, WDR83, GATA1,
CEACAM1, SNCAIP, ADRA2A
